Organism: Homo sapiens
Source: miEAA, miRWalk GO mature

microRNAs (5):
hsa-miR-1-3p, hsa-miR-375-3p, hsa-miR-98-5p, hsa-miR-146a-5p, hsa-miR-26b-5p

microRNA set: GO0050689 negative regulation of defense response to virus by host
